# MP_INCREASED_CIRCULATING_INTERFERON_ALPHA_LEVEL

Organism: Mus musculus
Source: MSigDB 2026.2.Mm, Mammalian Phenotype Ontology

increase in the amount in the blood of one of the type I interferons produced by peripheral blood leukocytes or lymphoblastoid cells that has antiviral activity and activates natural killer cells and B cells

Members (11):
- Prf1 (perforin 1 (pore forming protein))
- Siglech (sialic acid binding Ig-like lectin H)
- Ddx60 (DExD/H box helicase 60)
- Adar (adenosine deaminase, RNA-specific)
- Usp21 (ubiquitin specific peptidase 21)
- Ube2s (ubiquitin-conjugating enzyme E2S)
- Rnf122 (ring finger protein 122)
- Gpr183 (G protein-coupled receptor 183)
- Pik3cd (phosphatidylinositol-4,5-bisphosphate 3-kinase catalytic subunit delta)
- Lsm3 (LSM3 homolog, U6 small nuclear RNA and mRNA degradation associated)
- Trim38 (tripartite motif-containing 38)

Exact source: MP:0008573
